# platelet dense granule

Organism: Bos taurus
Source: Gene Ontology annotations
Aspect: cellular component
Evidence codes: IEA electronic annotation

Electron-dense granule occurring in blood platelets that stores and secretes adenosine nucleotides and serotonin. They contain a highly condensed core consisting of serotonin, histamine, calcium, magnesium, ATP, ADP, pyrophosphate and membrane lysosomal proteins.

Genes annotated directly (1):
- HPS4 (HPS4 biogenesis of lysosomal organelles complex 3 subunit 2): located in, IEA

Further genes annotated to more specific terms (1):
A0AAA9S9T4

Identifier: GO:0042827
Synonyms: bull's eye body; platelet dense body
Parent terms: is a secretory granule
Child terms with annotated genes: platelet dense granule membrane (1)
